Disease: choroiditis
Species: Homo sapiens
Database: Alliance of Genome Resources disease annotations
Description: Inflammation of the choroid.
Identifier: DOID:11406
Parent terms: is a posterior uveitis; is a choroid disease
Child terms with annotated genes: chorioretinitis (6)
Evidence codes: IAGP association of genotype and phenotype

Associated genes (1):
- CFH (complement factor H): implicated, IAGP PMID:19001225

Shown not to apply (1):
- CFB (complement factor B): not implicated, IAGP PMID:19001225

Further genes annotated to more specific terms (6):
COL2A1, IL6, IL2, CXCL8, HLA-B, IL10
